microRNA set: megakaryocyte differentiation
Species: Mus musculus
Database: miEAA, miRPathDB GO Biological process mature

microRNAs (12):
- mmu-miR-135a-5p
- mmu-miR-135b-5p
- mmu-miR-23a-3p
- mmu-miR-23b-3p
- mmu-miR-34a-5p
- mmu-miR-34c-5p
- mmu-miR-449a-5p
- mmu-miR-449b
- mmu-miR-449c-5p
- mmu-miR-511-5p
- mmu-miR-532-5p
- mmu-miR-582-5p
